# asphyxiating thoracic dystrophy 5

Organism: Rattus norvegicus
Source: Rat Genome Database disease ontology annotations
Evidence codes: ISO sequence orthology

An asphyxiating thoracic dystrophy that has material basis in homozygous mutation in the WDR19 gene on chromosome 4p14.

Genes annotated directly (1):
- Wdr19 (WD repeat domain 19): ISO from OMIM; ISO from ClinVar PMID:16199547

Identifier: DOID:0110089
Synonyms: ATD5; short-rib thoracic dysplasia 5 with or without polydactyly; SRTD5
Parent terms: is a asphyxiating thoracic dystrophy; is a autosomal recessive disease; is a respiratory failure
